Organism: Homo sapiens
Source: Harmonizome dataset HMDB Metabolites of Enzymes
Set type: metabolite
Association: protein-metabolite associations by manual literature curation
Measurement: association by literature curation

Genes (77):
- ABCB4 (ATP binding cassette subfamily B member 4)
- APOA5 (apolipoprotein A5)
- ARFGAP1 (ARF GTPase activating protein 1)
- ATP10A (ATPase phospholipid transporting 10A (putative))
- ATP10B (ATPase phospholipid transporting 10B (putative))
- ATP10D (ATPase phospholipid transporting 10D (putative))
- ATP11A (ATPase phospholipid transporting 11A)
- ATP11B (ATPase phospholipid transporting 11B (putative))
- ATP11C (ATPase phospholipid transporting 11C (ATP11C blood group))
- ATP8A1 (ATPase phospholipid transporting 8A1)
- ATP8A2 (ATPase phospholipid transporting 8A2)
- ATP8B1 (ATPase phospholipid transporting 8B1)
- ATP8B2 (ATPase phospholipid transporting 8B2)
- ATP8B3 (ATPase phospholipid transporting 8B3)
- ATP8B4 (ATPase phospholipid transporting 8B4 (putative))
- ATP9A (ATPase phospholipid transporting 9A)
- BDH1 (3-hydroxybutyrate dehydrogenase 1)
- CEPT1 (choline/ethanolamine phosphotransferase 1)
- CHKA (choline kinase alpha)
- CHPT1 (choline phosphotransferase 1)
- CLC (Charcot-Leyden crystal galectin)
- LCAT (lecithin-cholesterol acyltransferase)
- LPCAT1 (lysophosphatidylcholine acyltransferase 1)
- LPCAT2 (lysophosphatidylcholine acyltransferase 2)
- LPCAT3 (lysophosphatidylcholine acyltransferase 3)
- LRAT (lecithin retinol acyltransferase)
- LYPLA1 (lysophospholipase 1)
- LYPLA2 (lysophospholipase 2)
- MOGAT2 (monoacylglycerol O-acyltransferase 2)
- PCTP (phosphatidylcholine transfer protein)
- PCYT1A (phosphate cytidylyltransferase 1A, choline)
- PCYT1B (phosphate cytidylyltransferase 1B, choline)
- PEBP1 (phosphatidylethanolamine binding protein 1)
- PEBP4 (phosphatidylethanolamine binding protein 4)
- PEMT (phosphatidylethanolamine N-methyltransferase)
- PITPNA (phosphatidylinositol transfer protein alpha)
- PITPNB (phosphatidylinositol transfer protein beta)
- PITPNM1 (phosphatidylinositol transfer protein membrane associated 1)
- PITPNM2 (phosphatidylinositol transfer protein membrane associated 2)
- PITPNM3 (PITPNM family member 3)
- PLA2G10 (phospholipase A2 group X)
- PLA2G12A (phospholipase A2 group XIIA)
- PLA2G12B (phospholipase A2 group XIIB)
- PLA2G15 (phospholipase A2 group XV)
- PLA2G1B (phospholipase A2 group IB)
- PLA2G2A (phospholipase A2 group IIA)
- PLA2G2C (phospholipase A2 group IIC)
- PLA2G2D (phospholipase A2 group IID)
- PLA2G2E (phospholipase A2 group IIE)
- PLA2G2F (phospholipase A2 group IIF)
- PLA2G3 (phospholipase A2 group III)
- PLA2G4A (phospholipase A2 group IVA)
- PLA2G4B (phospholipase A2 group IVB)
- PLA2G4C (phospholipase A2 group IVC)
- PLA2G4D (phospholipase A2 group IVD)
- PLA2G4E (phospholipase A2 group IVE)
- PLA2G4F (phospholipase A2 group IVF)
- PLA2G5 (phospholipase A2 group V)
- PLA2G6 (phospholipase A2 group VI)
- PLB1 (phospholipase B1)
- PLCD3 (phospholipase C delta 3)
- PLD1 (phospholipase D1)
- PLD2 (phospholipase D2)
- PLD3 (phospholipase D family member 3)
- PLD4 (phospholipase D family member 4)
- PLD6 (phospholipase D family member 6)
- PLSCR1 (phospholipid scramblase 1)
- PLSCR2 (phospholipid scramblase 2)
- PLSCR3 (phospholipid scramblase 3)
- PLSCR4 (phospholipid scramblase 4)
- PLSCR5 (phospholipid scramblase family member 5)
- PLTP (phospholipid transfer protein)
- PNPLA6 (patatin like domain 6, lysophospholipase)
- PTDSS1 (phosphatidylserine synthase 1)
- SCGB1A1 (secretoglobin family 1A member 1)
- SGMS1 (sphingomyelin synthase 1)
- SGMS2 (sphingomyelin synthase 2)

Gene set: PC(15:0/14:1(9Z))
Link: http://www.hmdb.ca/metabolites/HMDB07933
